Organism: Homo sapiens
Source: TFLink, small- and large-scale evidence (part 1 of 2)

Targets (4782):
TCHP, MYORG, ARRDC3, ANKRD23, CA5A, SLC19A3, NUDT18, ACBD4, ZBED5, RNF207, FAT1, C19orf73, PHKG2, RPL21, CPSF6, KIF5B, LTO1, POLG2, TTI1, FKBP7, ANKEF1, HDHD3, ALDH4A1, CCDC22, CRTC2,
OCEL1, HSPA8, PTGR2, VSIG10, TNPO3, CNTD1, JPT1, COPZ1, NDUFC2, DST, OAZ3, TEDC1, RPSA, GRIA2, VWA8, SLC25A20, CHSY1, DCTN5, CDK2AP1, CCT2, CYSTM1, BRWD1, NABP2, CENPW, CFAP68,
FBXO34, UQCRB, CLEC16A, CFL2, CHPF2, GAN, ZNF701, CFAP119, WASHC5, IGDCC4, DNMT3A, CPLX2, RAD9A, EPHX2, CNPPD1, CREB3L2, HSPA5, CBX6, ZFP36L1, FZD5, SLC1A5, TRMU, ETV4, RGS9, PUM3,
E2F3, KLHDC10, TTC19, MAD1L1, ZFAND2A, YBEY, FLAD1, DDX1, GMNC, ZBED1, APRT, POM121C, SERPINB9, SLC35A1, ARHGAP40, METTL17, LARP4B, SPAG7, TSPAN3, GPN3, NPHP3, CUL4A, DNAI1, UBB, BACE1,
WDR43, SRRD, ADORA2A, MAGI3, MEF2C, NUP54, TICRR, ABHD5, H2AC11, EPOR, THOP1, MAP3K13, AP3M1, SIL1, IBTK, RBMX, KHSRP, CCDC40, PHLDA1, FN3K, DUSP6, ZNF117, SNTB1, TFB2M, FBXO22,
HSD17B11, WDR20, L3MBTL1, SHBG, H1-4, TFDP2, HDAC1, GOLGA7B, EXOC1, F11, TRIM47, NXPH4, SENP2, KIAA1586, MIA3, YTHDC1, LSM14B, CNOT6, HS3ST2, PKMYT1, SMIM29, CKAP2, CDC14B, PET117, NAA60,
RNF145, INTS1, PCDH9, APPL1, RPLP1, ALOXE3, TPRKB, VGF, PREPL, ASTE1, SNX10, RPH3A, SLC30A10, TBCD, UTP4, PLA2G15, PPCS, ZNF596, CLK3, EID2B, POTEF, TFEB, TMEM222, TMEM138, SMYD4,
CDKN1A, MTA1, GPR158, ARMC9, EEF1E1-BLOC1S5, NEK11, RAB6A, TRAK2, PLA2G4D, SYT5, KLHDC2, C12orf76, NFATC4, PLXDC1, AGPS, TMEM254, FASN, TSSK3, OTUB1, TBL1XR1, DYNC2H1, EIF2AK1, SLC35D4, SCML1, MPPE1,
SRA1, ZZEF1, RUBCNL, CHMP1B, SNTG1, NARF, ODF2, MLF1, PPP1R3C, MEX3C, YME1L1, UBE2D3, KLHL22, TSPAN10, SYT4, PIBF1, TYSND1, RPP30, ACYP1, ORAI3, ZNF747, PRR15, PALM3, GNAL, HAUS5,
ACVR1, CHN2, RAP1GAP, MAGOHB, EPS8L2, P3H3, KLHDC9, RANBP3, AP1G2, HSF4, PIK3CA, HNRNPU, FHOD1, YY1AP1, SNX30, FBXL15, EPAS1, VPS28, NEIL2, MROH1, KCNH6, STARD9, LRRC61, NAA40, NAT10,
GNAS, HNRNPH1, CYB561D2, IFTAP, ERCC4, SALL1, CLDN6, ZNF692, LDLRAD4, GOLPH3, SACK1D, ACADM, CNOT1, EIF3F, TKT, GATA4, SS18, DNAAF9, SYNJ1, RPL13A, ASAP1, FAM20C, FOXRED1, CNP, ZNF655,
EDA, USP39, DENND4B, ERBIN, DENND4A, LPIN3, FGFR1, EPB41L4B, TTI2, COTL1, CLASP2, PEX11A, RHOT2, KLHDC8B, EHD4, TRIR, WDCP, PGBD5, ADH4, NPTN, RAB3A, DHRS13, PKIB, TMEM232, ZNF292,
ABCA3, LIN9, EPHA2, CMTM3, PCCB, ELP4, SDAD1, RHEX, PNPLA8, TARBP2, RAB31, RANBP2, NCOA4, TMEM62, LOX, PDLIM5, ZNF561, NDUFA11, ATOSB, ULK4, ACACA, UPF2, FRK, PLCH1, SH3BP2,
ZFHX2, FBF1, PJA2, CCR10, EXOSC3, COL1A1, TSLIG3B, DNAJC16, RPL15, FAM133B, RTKN2, CAPRIN1, ZSWIM4, RBM15B, PRLR, LIPT1, IGF2BP3, STX5, ATP6V1C1, MCPH1, BCL9L, LGALSL, PCMT1, PIF1, PPP2R5D,
TIMM17A, QPCTL, UNC50, HSPA14, DDX51, NCKAP1, ANAPC11, RPS24, MAPK14, HARS2, ADAT2, UBR3, METAP1D, ENTR1, DHX36, WNK4, NYAP1, ANKRD11, STXBP3, TOM1L2, HNRNPDL, EDRF1, SAFB2, TMEM218, UNC80,
COPS7A, BCAR1, BMAL1, EXOSC1, CTXN2, UTP11, BANF1, IRF2BP1, CNOT11, TTR, GALE, BIRC5, ARG2, HHATL, HEMK2, TIMP1, TFDP1, RPL35, GALNS, RSPRY1, ZNF425, SRSF6, NAGA, MPHOSPH10, CHD1,
H2BC18, CCND3, TECPR2, LYSMD3, TUBA1A, DLG1, RALY, TFAM, PARN, MOGAT1, CCDC88A, NR1I2, HNRNPA3, ZNF217, NSMF, SEMA3B, RAB4B, LSM5, GUK1, MED23, KIAA0753, TRIM74, SPATS2, RWDD2B, FCHSD2,
TRIM23, CSNK1A1, ZC3H10, SCGN, MAP1LC3B, ZNF3, PRKN, ENDOG, PRKD3, IPO8, LRRC75B, HSPA1A, AGK, KCTD3, HES4, POLD3, PPCDC, ARID4B, PTEN, PRUNE2, PC, BTN3A1, ZNF79, USP15, CTTN,
ARL17A, ZMAT2, NBL1, STYXL1, BTG2, OTUD6B, RAMAC, RAB40B, SOX9, FBXO31, DIP2A, SLC38A2, ALDOA, RNF186, USE1, RGMB, SBK2, CTNNB1, PIGW, DHX9, LRTOMT, TMEM135, IFI30, DLX6, HEXIM2,
LOC102724594, LEMD2, EHMT2, CDC40, RRAGC, NNT, HLA-DOA, LRCH3, SLC35G2, ZWILCH, UBXN2A, SORT1, PKM, FAM47E, TAF5L, MARCHF3, C12orf57, ZNF627, ZNF142, ST6GAL1, NME6, SPRY1, LRCH4, LENG8, AIP,
SMAD7, MORN2, C5orf22, PDHB, MRPL20, MAP3K12, MVD, TAP2, AP1AR, LCA5L, SECISBP2, BST2, KLC4, RUBCN, PRLHR, PHF13, PI4K2A, JUND, POP1, MBD6, C1D, CALCOCO1, ZNF350, COMMD9, MFSD1,
NUP50, MAPK6, NUFIP2, SH2D5, ZNF546, RAMP1, SEC24B, ENSA, TPM3, METTL1, NUTM1, RECQL, ZNF708, NFKBIL1, LGALS3BP, BYSL, CCP110, PSMD5, LAPTM4A, BTG1, ZNF484, MFSD11, EHHADH, TFCP2, CREB3L3,
GTF2I, RPS15A, BTBD1, LMF1, EIF2B5, ACP2, NEU1, RCC1L, CADM1, GNAI2, NOSIP, OGFOD3, GTF2H3, TSNAX, GFPT1, PATL2, VPS35, CCAR2, MTHFD2L, DPP3, PITPNC1, SMARCD2, SHLD3, RBM5, WDPCP,
OSTC, RER1, COMTD1, PELI1, RSL24D1, ATP11B, CCNY, TM4SF5, PPP1CC, ZNF500, DNAJC25-GNG10, RPL5, HSP90B1, NIBAN3, KIAA0232, TRMT10B, STEAP1B, EXD2, ENTPD1, TRAK1, SMOX, HACD1, RALB, PACSIN2, OR2I1,
IFRD2, AP4B1, ATRAID, BICDL1, ARMC10, BTN3A2, BAMBI, DDB2, UBA2, POFUT2, HSPA6, GNA12, DOK4, HTR1A, KIF13A, HEXIM1, ATF7, NPLOC4, POLR2J3, CEP162, PCK2, IRF2BPL, WASF1, SSR3, RPS6KB2,
C7orf25, HLA-B, THRAP3, STAU1, POLE3, ITGB1BP1, KHDRBS1, NUP43, SLC17A9, PDSS2, MSX1, UBQLN4, MRPL53, STOML2, RSAD2, CALM1, NEURL3, EIF2B1, DMAP1, GABARAPL1, SLC36A1, LZTR1, STX8, RPRD1B, NUDT3,
TDP2, SEZ6, H2AC6, JAK2, CPSF1, C11orf68, ZCCHC7, GPR3, MAPDA, ZBTB45, COX20, TEX48, CRLS1, NR6A1, SRRM2, CAMTA1, GOLT1B, ITCH, DNAJA2, MED21, SERPINF1, CETN3, TVP23B, ANG, AQP6,
RUVBL2, MAP3K8, OSBPL11, ATMIN, MRPL4, CA10, SYNJ2, PRKAB1, MTOR, NR2C1, CYP27A1, RPL36A-HNRNPH2, HIP1, IGFBP1, MCEE, SERGEF, GREB1, ILF2, POR, NKTR, SYN1, POLE2, CCDC14, H2BC9, ORC1,
SUGP1, OSBP, AASS, IDH1, RNF115, IRF1, TBX2, SMARCAL1, HNRNPH2, PRRC2A, DDIT4, DUSP11, BAZ2A, TRIAP1, PLGRKT, CHIT1, PLEKHB2, RBM25, NUDT2, ERICH1, KPNB1, MON2, ZNF276, RBBP8, TRAPPC14,
FGG, HBP1, ZNF490, CORO2A, GTPBP10, RNASEK, NEDD4, CCNT1, GAMT, MXD4, RPS15, C15orf61, SMAP2, SRSF1, SYNCRIP, PCNT, BANP, AGXT, ZNF841, URGCP, SH3GL1, CLTB, HPS5, DNAJA1, DHX8,
TIGAR, ORM1, HNRNPA1, ARL6IP5, ADRM1, GTF2H1, PES1, CDKN2AIP, TMEM186, COMMD7, MVB12B, DNAJC1, PPA2, CCDC32, NAF1, SMURF1, BSG, TTC23L, CDKN2B, POLQ, MIS12, PTRH1, SS18L1, STRN, SH3D19,
C1QL4, HTT, ZKSCAN4, ADAM11, TSPYL2, SEC16A, VARS1, AURKAIP1, MRPL14, GDPGP1, TMEM242, CZIB, CARD10, FOXA1, AAAS, FANCD2, PDLIM1, SCN3A, PPP1R15A, ANKS3, MPV17L2, MRPL30, RASD1, TM9SF3, MRPL19,
BAIAP2, PIM1, EFTUD2, DEPDC5, DIMT1, C11orf98, DNAL1, NELFA, POLR3C, SLC39A11, SLC25A44, BECN1, POP7, ECD, DEK, ATP6V1G2, LARGE2, NABP1, ZNF672, PIM2, FDXACB1, EMC7, ATP5MC1, PPP6C, NUBPL,
SIX1, TUBA1B, DTX4, HMGCS1, FAAP24, DAP3, GOLGA1, RAD21L1, ELMOD2, PRCP, MAML1, ALG6, PANK3, EP400, GMPS, RILP, RPL11, CCDC191, KMT2B, ENC1, TCP1, METTL25, DERA, TSSC4, ANP32A,
DDX5, LRP3, POLD4, MST1, ZDHHC18, REG4, HELQ, DYRK3, TCAF1, ORMDL3, MPV17, XRN2, ZNF398, SNRPA, GFUS, STRIP2, GZF1, ID3, SLC2A4, BAZ1B, KLHL27, ATF5, TMEM116, PSD, CABIN1,
PRPF40B, MCL1, CHD1L, CIT, YLPM1, GGACT, MRPL50, CCDC9, SKP1, PLD1, TUBGCP6, NIPAL3, TMEM209, ELF2, PDXDC1, SRSF5, PLEKHH3, ATP6V1G2-DDX39B, MAZ, SETD9, SNAP23, ARID1B, VMAC, RWDD3, AP3D1,
MRPS14, ST3GAL5, CIB1, GNE, RPS6KA3, MNT, DNAJC19, SAXO6, PFKL, CHMP2A, CPS1, FBXO15, SH3BP1, DDIT3, MRPL35, GPR160, PYGL, NEK5, COX19, SFR1, EEF1D, TRIM24, STXBP2, TMEM51, CFL1,
PSMD14, FBXO43, SPG21, TIMM44, TMA7, UBA1, EFNA4, SPRYD7, MOSPD3, PJA1, WSB1, TBCCD1, NBR1, ZNF300, LMO4, ZFP62, STX16-NPEPL1, CSF1R, KIDINS220, PPL, SEMA4B, SLC41A3, RPL10A, MTDH, CARMIL2,
SERPINA6, UBE2F-SCLY, CCDC61, AP2S1, NTAN1, FST, ZNF501, HAAO, CENPU, BRCA1, PRPF18, AKIRIN2, FAM222B, TUBB2A, RBM48, SLC6A6, CUTA, PSAT1, TESC, SMIM5, DYNLT2, PHF12, USP31, PNRC2, SLC39A4,
NKAIN1, SYMPK, TMEM161B, FKSG59, ETNK1, ANKRD65, CEP89, PGF, SCD, URI1, KIF2A, CDK5RAP3, DNAH6, HEBP2, JUNB, GSX1, CDH24, DCK, TDG, MEST, KDM3B, ADAM15, RAB32, ZNF461, TMEM91,
DNAAF8, ICAM1, AKAP10, PSMD8, ZNF133, CCNJ, ZBTB41, LAMTOR2, TMA16, PER1, C6orf89, MRGBP, RAVER1, SLC35A3, IP6K2, FRRS1, SLC30A5, NCOR1, ATF7-NPFF, ARHGEF18, MRPS18B, SUDS3, COPA, ORC6, SARM1,
PLCXD2, CSNK1G1, TNFRSF21, INTS6, CCNT2, EME1, MRPL18, NEK10, TMEM14A, UBAP1, HEXD, ZNF429, ZBTB17, NIPSNAP2, EIF3B, HLF, ZNF580, ZGRF1, ATG16L2, PNISR, NPHP4, FLT3LG, ZNF286B, CFAP126, RAB11A,
FOXA3, MYCBP, TSC22D2, PDCD4, MYL6, DLEU1, SIK3, WDR11, AARS2, ZBTB25, RINT1, FAM193A, CCDC102A, UBC, GPR6, PCLAF, PRTG, RNF26, FAM149B1, TRAM2, ST7, RABL3, SYNDIG1L, KIF3B, EIF3J,
B3GALT6, FLCN, MCM8, TTLL12, POLDIP2, KANSL1L, IL17RC, CNNM3, CDCA2, THBS1, PRKCZ, SEPSECS, SDHC, CAPG, CLNS1A, PDS5B, NUF2, SFXN2, WWP2, NEK2, SCRT1, EMSY, NR1D2, SDHAF3, PABPC1,
SUGT1, GON4L, TACO1, ATOX1, MAFG, POLR2D, TPM1, CSTF3, RPL37, STMN3, GK5, SLC30A6, TIMM29, ZBTB34, ARID5A, TTC21A, KIF16B, SELENOH, PIK3C3, DMKN, ZC3H7A, OSGIN2, CEBPG, ZNF639, CFAP184,
THAP4, IPO11, CLIC1, UNC13A, SELENOP, PEAK1, SH3BGR, POLL, NR1H3, H2BC17, BAK1, IGKV6D-41, ANKRD36C, DNAJC2, GOT2, ACAD11, H1-10, ZNF224, EEF1AKMT2, GLI1, PTK7, MOB1B, SOCS2, ZNF254, H2AC20,
ENPP3, B9D1, FBXL20, SH2D6, NDUFA2, DNAH2, AAR2, U2AF2, FAH, PIP4P1, CCDC7, KCTD8, PATZ1, MAP3K14, LGI4, RMDN3, GMPPA, FAM117B, WASF2, CCNC, RPLP0, KRCC1, SMIM14, NOXO1, VPS51,
DNAAF19, ZSCAN16, USF2, ZNF84, ASNS, HLA-DRB5, AXDND1, TMEM82, GLO1, THAP6, MAPK8IP2, TXNDC16, DPH7, PLEKHG4, LACTB2, PRPF6, PDRG1, MED26, MAFF, NFKB2, TBC1D31, AFP, RMDN2, PPP1R37, OSER1,
MIDN, C16orf86, ACOT7, MRPL21, XPO5, GEN1, SLC25A12, MXD3, GNPAT, NQO1, POC1B, RCN1, LIMCH1, CAPNS1, USP1, SLC25A10, ALG9, METTL5, ALKBH6, GSE1, CBX2, FUBP3, REV3L, ASAP2, ZNF14,
HIRA, KPNA4, TMEM9, CYB5R4, HDLBP, NSMCE4A, SEH1L, PALM, SPATA20, SEPTIN1, FADD, ZNF787, BCL2L1, TRIM33, SLC22A9, TNRC6C, PDGFC, ZNF460, ZNFX1, DDX23, TMEM175, SHMT1, RPL22, NPL, PRIM1,
ZBED3, MAGT1, EIF4A1, PLK3, B9D2, SUMF1, FGD4, TRAPPC6B, RRAGA, TOP3B, HEMK1, CKS2, MYLIP, MCM7, MAP4K5, ANKFY1, NPAT, PTP4A2, EYA3, RAD50, NFIA, METTL4, IFRD1, PGAM5, CFAP65,
HIF1A, PRR4, MAU2, PGGT1B, HPS1, CIRBP, PLIN2, VWCE, PDLIM2, VTA1, GCC1, SLC35F6, RRN3, SEPTIN7, PIH1D1, COMMD3, FOXN2, FICD, ATP1B3, XRCC3, C2CD5, L3MBTL2, EXO5, PRC1, DRC4,
PPWD1, PRICKLE4, NFS1, TNS2, CHLSN, EEPD1, LSM2, CHEK1, HLA-DQB1, SLC25A16, TMEM147, CDC42BPB, ANKRD20A4P, TPP1, STXBP6, NDUFA10, STARD3, TSPYL4, MBLAC2, CCZ1B, TAF3, FNIP1, FGD6, ERLEC1, NDC80,
TRIM41, TMED7, PNO1, RNASE11, RGS3, ANO9, IQCH, ALG10B, CYFIP1, SPAG4, RPL27, MICU3, CAMKMT, ZNF181, PAXIP1, SNF8, NR3C1, METTL25B, NUDCD1, ARFGAP1, RPS5, PTGR1, COMT, CLYBL, TTC1,
ADRA1D, NOC4L, CDK12, RAP1GDS1, MAPT, CREB1, SKA2, TPGS2, CSTPP1, ADAM17, RCAN1, DOLPP1, FAAH, C2, GID4, MBD3, TUBB3, BET1L, TSACC, RPL14, ZFC3H1, CAD, RAB1B, CCDC25, ANKRD40,
INO80C, CCDC59, PCIF1, ZFR, FUBP1, FKBP10, NEMP1, TRIM46, USP43, ITPKA, ARL5A, MRPS35, JUN, STX18, ETV3, TTLL11, NFE2L2, CREBRF, CPSF3, NOP53, RIC8B, RBM42, FAM13A, KMT2C, INTS14,
FGL1, PPOX, SCAMP5, ALG11, ATP8A1, FZR1, AMBRA1, BRSK2, POLR3G, UBE2F, SUOX, ERAL1, ATG4B, NFYB, KRT18, LAMP1, PRR11, TPST1, DDX41, NFATC2IP, NPTX1, XRN1, RSBN1, DYNLT4, NES,
E2F6, HLA-DRB3, KLC2, HDIP1, BET1, ZNF138, ZNF521, LUZP1, DDX49, EVA1B, MED13, WDR70, S100PBP, RPL24, TAF6L, RSPH1, ARAP1, CEP112, MGRN1, ZBTB12, C5, VPS9D1, POLH, PTPN4, SHFL,
LIMD1, SLC9D1, PEX10, CDC25C, CCDC30, RBPJ, UQCC3, ZNF367, DDX59, ATXN2L, PYCR1, ALG5, SVIP, SLC38A1, ARHGAP18, CDK19, PSME3IP1, OSBP2, MTFR1L, PGBD3, CDCA4, LRP1, SF3B5, G6PD, MZT2A,
MYH14, ELAC1, SPCS1, WDR53, TMEM216, CDC37, BICRAL, PCF11, ADH6, ZNF20, TULP3, PHF7, NKAIN4, TP53INP1, GPHRA, THEM4, DCUN1D2, ATG2A, TRAPPC9, HERPUD2, SLC7A5, HSD11B1L, NUDT7, MORF4L2, HLA-DQA2,
AGO2, EEF2, NDUFB3, UBTF, HPCAL1, SYP, INTS12, DNER, THAP5, SWT1, ANKRD34A, PHLDB2, B4GALT3, VPS37A, ZBTB7A, LGR5, ZC2HC1C, TBC1D10A, ACAP2, SLC27A5, FBXW2, SPAG8, VPS4A, KCTD14, TSHZ1,
VWC2L, C8orf82, DDX10, ZWINT, DDHD2, EFR3A, UBLCP1, TXNL4A, NOL6, DOCK4, MAP2K3, XKR9, YPEL3, SIRT1, BRAP, KCNC3, CHAF1A, ZSCAN22, ICE2, CENPB, TMT1B, DBF4B, NDUFS3, CDK6, YWHAE,
HJURP, TAOK2, MRPS17, SF3A1, OPRM1, ROMO1, PDE7A, NXN, NACAD, RPL35A, FPGS, IL5, GOLGA7, ANGEL1, PPP2R5B, AKR7A2, SELENOK, SEC62, POMT2, UBA5, MAFB, PSMG1, RPS12, ISOC2, DRC7,
DZIP1, FAM219A, ZFYVE28, CAAP1, TUBGCP5, ZNF680, C5orf63, UGGT1, SETX, PLEKHM3, RPL7, SNX9, IDH3B, SFT2D1, FUT8, SMG8, TARDBP, RHBDF1, METTL2A, CNPY2, MSH6, PMM2, TIMM23, DCAF16, CACYBP,
GNPDA2, FAM185A, UBL5, ATPSCKMT, SLC22A23, GADD45B, GLB1L, AUP1, CELF1, MTMR2, PHF10, COX17, LUC7L, CHERP, ALKBH2, ZNRD2, MYOM3, USP2, OGFR, KATNA1, NME2, INO80B-WBP1, EMC4, MCM3AP, PON2,
ACTB, CPEB3, WDR18, F7, TAF6, IFIH1, TMC8, RNF181, RPL29, TCF7L2, SLC33A1, SUB1, CEBPB, DHRS1, ZNF365, NUAK2, BROX, WASHC2C, CNTN2, SPIDR, JOSD1, TGOLN2, PYCR2, SORBS3, MBD1,
ZC3H18, ZBTB4, SELENBP1, DGKD, ZNF106, CA8, ADSS1, BMS1, KLHL23, TXNRD2, ASMTL, CFAP206, SGK1, CCDC121, SLC38A10, ELAC2, BAP1, CAMK2B, F10, SORL1, CFAP54, VCP, UBXN11, NGEF, BBS5,
HSD17B7, MPDU1, C22orf46P, CMPK2, MDM4, CDC25A, C9orf43, DEDD, HRCT1, MORN1, DDOST, TRADD, FAM53C, SEMA4F, SMIM12, PSMC2, PAPSS1, AKR1B1, TICAM2, ART4, TM4SF1, ARHGAP24, FBXW8, PHKA2, SH3YL1,
PHF20L1, LRG1, HERPUD1, SLC15A4, KHDC4, ATP5MC2, PANK1, TPT1, RRP15, SET, VPS33A, ZNF444, ZNF791, PUS1, JMJD1C, CHML, TNRC6A, ASXL2, FTSJ3, INHA, GHR, CHMP6, RFX5, MED20, NSUN5,
CSKMT, PPM1H, ISG20, KHDRBS3, ITGA2, ZNF12, DNPH1, USP45, WDR74, AFF1, SYCE3, ADO, NSD3, RUNDC3A, SUN2, EFCAB7, GRK4, H2AX, ZNF843, ZNF587B, METAP2, RNPS1, RSU1, MRTFB, LYZ,
DMTF1, PRPF4, MTHFD2, HYPK, GANAB, CACNB1, BPIFB2, XBP1, CCT7, UFSP1, ATP5MC3, AP3B2, PAQR8, CMTR2, SP3, ZNF165, FKBP15, NOS3, KLF10, SULT2B1, RPS19BP1, TRIP4, POMK, NOXA1, PPP3R1,
FAM186A, ANGPTL1, RPP14, TSC2, ACAT2, SNUPN, PPAT, LRRC59, TMEM63A, COPS3, ANTXR2, NLRC5, SNRPC, GEMIN7, ELOVL3, SEC24C, CREBL2, FRYL, BTAF1, EEF1E1, SNRNP27, PLAUR, WDR36, RABL2B, SNX17,
SSBP1, SLC38A11, KCTD5, CBL, PER2, RBBP5, TM9SF4, MED4, DDIAS, SERINC4, CGGBP1, EMC9, RGS2, HSDL2, MIIP, DEXI, P2RX6, TBL3, FAM8A1, ARHGEF26, MASP1, CEP131, MTA3, ADIPOR2, IDH3A,
PLEKHJ1, FBXO25, TF, NEK8, POC1A, SON, TNFAIP8, LIN54, MTUS1, EDEM1, FKBP9, WDR55, VMP1, MADCAM1, DCP2, TAOK3, SDHAF1, GATAD2A, ASF1B, SERPINB1, MICB, CDC6, ATM, C1RL, STK17A,
SLC44A1, RSRP1, MARCHF4, INPP5J, CNTNAP1, NKIRAS2, STK17B, SKI, RPS16, CNST, WWC2, SLC24A1, APOC4, WASHC2A, MALT1, ZKSCAN3, ZMAT3, ACAA1, ZCCHC2, MFF, FBRS, EPS15, EIF2S2, VRK1, PLEKHM1,
RCCD1, TRNP1, NLK, PM20D2, PRXL2A, RPS7, HIF1AN, SCG3, VEZT, SMAD6, CNDP2, PISD, GFER, ZNF107, EAPP, BTBD3, STK25, AP3S2, ATG14, DARS2, DNMT3B, DCAF17, UBE2D2, EXD1, CLPB,
SLC2A4RG, ZNF200, ETV2, RBMXL1, MAP3K7, SOCS7, DAGLB, WDR37, TMEM120A, ZNF8, NME1, LRSAM1, MCAT, ELF3, DLST, AGFG1, ACTR3, TARS2, IFI27L1, GPHN, HTR5A, TAF10, SPRED2, NANOS1, NLRX1,
TMBIM1, ZNF706, BCL10, WBP1L, ZSCAN26, NFATC3, STXBP5L, SKIDA1, TUFM, LONRF1, CXADR, POLR3GL, LASP1, SLC52A2, TMCC2, CCNDBP1, GRIK4, RNASEH2C, BPTF, SEC14L1, COX11, STRIP1, PACRGL, NUP62CL, HSP90AB1,
LDAH, ZNF19, TMED3, UPF1, QNG1, PSMD11, PAQR4, PTPRH, ZDHHC16, RALGAPA1, TRIM39, ZNF606, DYM, AGL, PIGT, SLC7A6OS, DLG4, FOXA2, BMF, NEDD4L, CCDC117, PGAP4, CCT8, MRPL16, CEP295,
PIK3R3, PDGFB, PRPF38B, ABRAXAS2, TTLL1, TMEM50B, NCAPH, BORCS8, ARHGAP19, SDF2L1, SPSB2, NUP42, TET1, EXOSC9, CCDC57, RHOG, ARHGEF1, MARK3, NBAS, CYREN, TXNIP, BIRC2, EEF1G, HNRNPLL, METTL18,
CCL15, HPR, ZBTB40, ATP5MJ, UQCRH, ESD, KIAA1143, QKI, TMEM59, WDR81, COQ5, STC2, ZNF585A, SMARCD1, UPK3BL1, ETHE1, TSR1, POLD2, VPS36, SH3RF2, FKBP2, NUP62, EXOSC7, TMC7, PHF23,
FUT5, H2BC13, PTPRK, FKBP3, RBL2, TINF2, DHX37, HLA-DQA1, BLOC1S3, ANO6, MSTO1, TOR2A, ERCC1, HTD2, RMDN1, SERTAD2, EIF1AD, GLYCTK, SCRN2, RNF40, CENPS-CORT, ATP5PF, SPAG16, IPO4, AK2,
GPNMB, PLAAT5, TDP1, TSC22D1, ATF6B, CORO1C, GORASP1, WASHC4, H2BC4, KIF15, DYNLL1, PAPOLA, MTA2, KLF6, SCFD1, ZNF543, SAR1A, CSMD3, CERCAM, SYF2, SOX12, TBCB, POLR2J, ZNF563, KIF1C,
GINS1, BAHD1, GNL2, ARL6IP4, ARMC6, SGTA, NSMCE2, OPLAH, DOHH, MATCAP2, ARMC7, EPN1, CTSA, CISD3, TENT4A, EDF1, CYP1A1, POLR1F, MTCH2, C4orf36, SH2B2, SNAPC2, POLA2, RBM45, ARMH1,
SLC38A7, PRDX1, MMS22L, HSD17B12, EEF1A1, TMEM41A, CSRNP2, TGFA, TOR1A, MEIS1, AGPAT5, ARFGAP2, TRAF7, LRP10, CDCA7, PPP1R15B, ABCC12, RNF8, CCDC157, ZNF688, COG1, UBALD2, ZNF827, DHX57, GOLPH3L,
CDKAL1, C1GALT1C1L, PNPT1, MIX23, KIFC3, PTPA, IKZF3, TSNAXIP1, CCNB1IP1, ANKRD27, TLE6, NOC2L, SCUBE1, HDAC5, KDM4A, EIF4ENIF1, WBP2, CXCL12, TSR3, TUBB, SSTR5, SLC25A23, GALT, RBM34, RNF41,
SRPRA, PARP1, BEND3, ZNF786, PHF5A, TTC12, PPP3CC, GOT1, FANCC, MBTPS2, PNKD, MIB2, GLA, NAA16, MXI1, PSMA1, DTD1, PSME3, ANO10, RNF19A, APEH, RAP2A, SPMIP4, MTCL2, PSMF1,
CD74, CPEB4, LHX3, ABCF1, UBA52, SELENOI, BFAR, NECAB3, GGA2, SPG7, AP2B1, SECISBP2L, R3HDM2, INAVA, INTS5, ST3GAL6, PWP2, RIC8A, SCAPER, TENT5A, NCSTN, KLHL9, ABR, TMX3, CFAP99,
APOB, CNNM2, MRPL9, INPP5A, INPP5D, FDX2, NDUFV1, SAMD10, PCBP2, LRAT, ABCD4, TYW1B, IMMP1L, SMAGP, UTS2B, LRRC37A3, ZFAND2B, RNF44, ZNF280D, G2E3, RPH3AL, CFLAR, IQSEC1, AXIN2, USP42,
TAFA5, TMEM87B, TNFRSF10B, CPVL, TMEM167A, ANKRD42, DLGAP4, MAN2A1, NOL11, EIF2D, TAF1D, RBM18, ZNF614, CISD1, GINS2, VAPA, BUD13, SOX7, SEC23B, GNPTG, RMP64, ANKRD39, CRLF3, SUPT5H, SNX16,
MRM1, USP4, TCEA1, EIF3K, AFAP1, ISG15, MTBP, MRPS18C, ADAM22, PEX5L, IGF2BP1, POLDIP3, LIG4, HGH1, CYB5B, FBLN1, NRBP1, DHX33, ZSCAN9, ATP6V0A1, KATNBL1, RAB18, KDM2B, CDC27, ASH2L,
ZNF581, ZUP1, RNF185, CCL15-CCL14, ZSCAN32, VNN3P, COA5, CLCF1, ACO1, HHEX, MRPL3, PHB2, GOLGA8A, DHDDS, YJU2B, ZC3H3, KCTD9, FAM227B, MKNK1, SLC35E2B, AKAP13, FAM131A, POLR1H, ATP6V1D, COX7A2L,
UBP1, MDM2, ACTL6A, CEP135, THUMPD2, DVL2, SUPT20H, MRPS21, STAT1, VIRMA, CBLL1, BPNT1, P2RX4, FRG1, DNAJB9, PKP2, UBXN7, ANO3, CAP1, U2AF1L4, NR2F2, C7orf57, ABCA4, SLC13A5, PRELID2,
UBE4A, GLT8D2, CDK11A, SPTAN1, RETREG2, MFGE8, CHD9, ZNF766, THOC2, NECAP1, TOR4A, TSPAN1, ZBED8L, MRPL55, NUMA1, DAD1, CREM, CDIP1, PRPF19, PCDHB13, NLN, DECR1, FABP3, WDR93, MFAP1,
PARVG, NKPD1, C22orf39, ETAA1, BCL6, AGBL3, VAMP2, TAF12, GNA13, TUBB8, TOR1AIP2, RRBP1, DUS3L, ZNF584, PEG10, PPIP5K2, C9, TBC1D16, WHR1, IGSF10, USP34, MTTP, ZER1, NDUFA12, MKNK2,
EXOC3L1, GDPD2, YAF2, EIF2B3, CCDC124, SREK1, NRM, EBPL, LANCL2, GGA3, UBE3D, ATP5MF-PTCD1, HSPA1B, AKAIN1, RESP18, APOA1, MCCC2, SLC6A12, RPTOR, GTF3C4, TM7SF3, TPM4, SAFB, NGLY1, ZCCHC17

Transcription factor: RFXANK (regulatory factor X associated ankyrin containing protein)
